Relations of Homo sapiens KLHL22 in MSigDB transcription factor motif sets, through Pathway Commons

KLHL22 has its expression controlled by ATF1; ATF6.